# Newfoundland cone-rod dystrophy

Organism: Homo sapiens
Source: Rat Genome Database disease ontology annotations
Evidence codes: EXP inferred from experiment; IAGP association of genotype and phenotype

A cone-rod dystrophy that has material basis in homozygous or compound heterozygous mutation in the RLBP1 gene on chromosome 15q26.

Genes annotated directly (1):
- RLBP1 (retinaldehyde binding protein 1): EXP from CTD; IAGP from ClinVar; IAGP from OMIM; 5 more

Identifier: DOID:0111015
Synonyms: NFRCD
Parent terms: is a cone-rod dystrophy; is a retinitis pigmentosa
